Organism: Mus musculus
Source: Gene Ontology annotations
Aspect: biological process
Evidence codes: ISO sequence orthology

Genes annotated directly (1):
- Tnfrsf8 (tumor necrosis factor receptor superfamily, member 8): involved in, ISO

GO term: positive regulation of TRAIL production
Any process that activates or increases the frequency, rate, or extent of TRAIL production.
Identifier: GO:0032759
Synonyms: up regulation of TRAIL production; up-regulation of TRAIL production; upregulation of TRAIL production
Parent terms: is a regulation of TRAIL production; is a positive regulation of tumor necrosis factor superfamily cytokine production
Regulates: positively regulates TRAIL production
